microRNA set: Cytoplasm
Species: Rattus norvegicus
Database: miEAA, RNALocate mature

microRNAs (188):
rno-miR-760-3p, rno-miR-135b-5p, rno-miR-199a-5p, rno-miR-770-3p, rno-miR-598-3p, rno-miR-301a-3p, rno-miR-29a-3p, rno-miR-148b-3p, rno-miR-17-5p, rno-miR-181a-1-3p, rno-miR-222-3p, rno-miR-380-3p, rno-miR-384-3p, rno-miR-154-5p, rno-miR-497-5p, rno-miR-190a-5p, rno-miR-30c-2-3p, rno-miR-125b-5p, rno-miR-652-3p, rno-miR-23b-3p, rno-miR-379-3p, rno-miR-450a-5p, rno-miR-137-3p, rno-miR-138-5p, rno-miR-181a-2-3p,
rno-miR-872-3p, rno-miR-551b-3p, rno-miR-363-3p, rno-miR-300-3p, rno-miR-93-5p, rno-miR-352, rno-miR-24-1-5p, rno-miR-130a-3p, rno-miR-7a-5p, rno-miR-99a-5p, rno-miR-325-5p, rno-miR-708-5p, rno-miR-434-3p, rno-miR-378a-3p, rno-miR-26a-5p, rno-miR-361-5p, rno-miR-152-3p, rno-let-7d-5p, rno-miR-17-1-3p, rno-miR-212-3p, rno-miR-125a-5p, rno-miR-29b-3p, rno-miR-298-5p, rno-miR-384-5p, rno-miR-500-3p,
rno-miR-30e-3p, rno-miR-30a-5p, rno-miR-20a-5p, rno-miR-125b-1-3p, rno-miR-3559-5p, rno-miR-342-5p, rno-miR-505-5p, rno-miR-369-5p, rno-miR-181b-5p, rno-miR-218a-5p, rno-miR-30c-5p, rno-miR-542-3p, rno-miR-504, rno-miR-345-5p, rno-miR-326-3p, rno-miR-296-5p, rno-miR-344b-5p, rno-miR-138-1-3p, rno-miR-24-3p, rno-miR-34b-5p, rno-miR-137-5p, rno-miR-30b-5p, rno-miR-377-3p, rno-miR-496-3p, rno-miR-207,
rno-miR-411-5p, rno-miR-541-5p, rno-miR-329-5p, rno-miR-132-5p, rno-miR-505-3p, rno-miR-340-5p, rno-miR-133b-3p, rno-miR-103-1-5p, rno-miR-196a-5p, rno-miR-503-5p, rno-miR-153-5p, rno-miR-186-5p, rno-miR-431, rno-miR-146b-5p, rno-miR-298-3p, rno-miR-195-5p, rno-miR-329-3p, rno-miR-494-3p, rno-miR-183-5p, rno-let-7c-5p, rno-let-7a-2-3p, rno-miR-106b-5p, rno-miR-9a-5p, rno-miR-191a-5p, rno-miR-1-3p,
rno-miR-532-5p, rno-miR-128-2-5p, rno-miR-376a-3p, rno-miR-434-5p, rno-miR-16-5p, rno-miR-181c-3p, rno-miR-342-3p, rno-miR-21-5p, rno-miR-34c-5p, rno-miR-129-5p, rno-miR-346, rno-miR-539-3p, rno-miR-495, rno-miR-425-5p, rno-miR-708-3p, rno-miR-98-5p, rno-miR-100-5p, rno-miR-19b-3p, rno-miR-347, rno-miR-101b-3p, rno-miR-34a-5p, rno-miR-22-3p, rno-miR-139-5p, rno-miR-28-5p, rno-miR-221-3p,
rno-miR-487b-3p, rno-miR-127-5p, rno-miR-543-3p, rno-miR-20b-5p, rno-miR-376b-3p, rno-miR-331-3p, rno-let-7e-5p, rno-miR-204-5p, rno-miR-322-5p, rno-miR-376b-5p, rno-miR-212-5p, rno-miR-337-5p, rno-miR-124-5p, rno-miR-129-1-3p, rno-miR-361-3p, rno-miR-33-3p, rno-miR-103-3p, rno-miR-539-5p, rno-miR-543-5p, rno-miR-25-3p, rno-let-7f-5p, rno-miR-672-5p, rno-miR-325-3p, rno-miR-9a-3p, rno-miR-337-3p,
rno-miR-323-3p, rno-miR-30e-5p, rno-miR-199a-3p, rno-miR-107-5p, rno-miR-124-3p, rno-miR-27b-3p, rno-miR-130a-5p, rno-miR-107-3p, rno-miR-335, rno-miR-153-3p, rno-miR-127-3p, rno-miR-139-3p, rno-miR-532-3p, rno-miR-374-5p, rno-miR-151-3p, rno-miR-350, rno-miR-99b-5p, rno-miR-30d-5p, rno-miR-379-5p, rno-miR-383-5p, rno-let-7a-5p, rno-miR-19a-3p, rno-miR-181a-5p, rno-miR-18a-5p, rno-miR-140-3p,
rno-miR-206-3p, rno-miR-7a-2-3p, rno-miR-133a-3p, rno-miR-30a-3p, rno-miR-31a-5p, rno-miR-106b-3p, rno-miR-194-5p, rno-miR-193a-5p, rno-miR-101a-3p, rno-miR-181c-5p, rno-miR-128-3p, rno-let-7b-5p, rno-miR-193a-3p
